Phenotype: ganglion cell
Species: Drosophila melanogaster
Database: FlyBase phenotype annotations (phenotypic class, or the anatomical structure affected)
Description: The neuron of a ganglion.
Identifier: FBbt:00005138
Parent terms: is a neuron; part of ganglion

Genes whose perturbation gives this phenotype (2):
- mnb (minibrain): mnb<1> (third instar larval stage) PMID:27510975
- wcd (wicked): wcd<3> (somatic clone) PMID:19430468; wcd<k07824> (somatic clone) PMID:19430468
